microRNA set: BCL2L11
Species: Homo sapiens
Database: miEAA, NPInter mature

microRNAs (114):
- hsa-miR-1915-3p
- hsa-miR-143-3p
- hsa-miR-3163
- hsa-miR-362-3p
- hsa-miR-500a-3p
- hsa-miR-629-3p
- hsa-miR-4307
- hsa-miR-208b-3p
- hsa-miR-144-3p
- hsa-miR-3138
- hsa-miR-33a-3p
- hsa-miR-494-3p
- hsa-miR-488-3p
- hsa-miR-590-3p
- hsa-miR-1252-5p
- hsa-miR-208a-3p
- hsa-miR-10a-3p
- hsa-miR-2116-3p
- hsa-miR-195-3p
- hsa-miR-223-3p
- hsa-miR-570-3p
- hsa-miR-548n
- hsa-miR-10b-3p
- hsa-miR-4295
- hsa-miR-187-3p
- hsa-miR-548c-3p
- hsa-miR-3168
- hsa-miR-338-3p
- hsa-miR-4275
- hsa-miR-1197
- hsa-miR-101-3p
- hsa-miR-3134
- hsa-miR-500b-5p
- hsa-miR-1184
- hsa-miR-224-3p
- hsa-miR-323a-3p
- hsa-miR-219a-1-3p
- hsa-miR-301b-3p
- hsa-miR-4282
- hsa-miR-624-3p
- hsa-miR-152-3p
- hsa-miR-381-3p
- hsa-miR-519d-3p
- hsa-miR-1205
- hsa-miR-124-3p
- hsa-miR-944
- hsa-miR-3179
- hsa-miR-93-3p
- hsa-miR-3162-5p
- hsa-miR-513a-3p
- hsa-miR-526b-3p
- hsa-miR-628-3p
- hsa-miR-301a-3p
- hsa-miR-106b-3p
- hsa-miR-508-3p
- hsa-miR-873-5p
- hsa-miR-3154
- hsa-miR-302c-3p
- hsa-miR-3161
- hsa-miR-363-3p
- hsa-miR-17-3p
- hsa-miR-4261
- hsa-miR-19a-3p
- hsa-miR-16-2-3p
- hsa-miR-377-3p
- hsa-miR-641
- hsa-miR-148a-3p
- hsa-miR-20b-3p
- hsa-miR-105-3p
- hsa-miR-130b-3p
- hsa-miR-106a-3p
- hsa-miR-16-1-3p
- hsa-miR-548m
- hsa-miR-1283
- hsa-miR-549a-3p
- hsa-miR-2053
- hsa-miR-486-3p
- hsa-miR-506-3p
- hsa-miR-3166
- hsa-miR-148b-3p
- hsa-miR-922
- hsa-miR-20a-3p
- hsa-miR-25-3p
- hsa-miR-4310
- hsa-miR-708-3p
- hsa-miR-1269a
- hsa-miR-367-3p
- hsa-miR-454-3p
- hsa-miR-300
- hsa-miR-19b-1-5p
- hsa-miR-150-3p
- hsa-miR-1914-3p
- hsa-miR-339-3p
- hsa-miR-221-3p
- hsa-miR-186-3p
- hsa-miR-215-5p
- hsa-miR-192-3p
- hsa-miR-340-3p
- hsa-miR-125b-2-3p
- hsa-miR-92a-1-5p
- hsa-miR-32-3p
- hsa-miR-92b-3p
- hsa-miR-130a-3p
- hsa-miR-3200-3p
- hsa-miR-1225-3p
- hsa-miR-3666
- hsa-miR-24-2-5p
- hsa-miR-561-3p
- hsa-miR-499a-3p
- hsa-miR-3193
- hsa-miR-137-3p
- hsa-miR-222-3p
- hsa-miR-198
- hsa-miR-938
